Organism: Mus musculus
Source: Alliance of Genome Resources curated wild-type expression
Aspect: anatomical structure

Genes expressed here (6):
- Acta2 (actin alpha 2, smooth muscle, aorta): (TS28, immunohistochemistry) PMID:35613877
- Ar (androgen receptor): (TS26, immunohistochemistry) PMID:11735006; (TS27, immunohistochemistry) PMID:26598695; 1 more
- Col1a1 (collagen, type I, alpha 1): (TS28, immunohistochemistry) PMID:35613877
- Kdr (kinase insert domain protein receptor): (TS28, immunohistochemistry) PMID:35613877
- Pgr (progesterone receptor): (TS27, immunohistochemistry) PMID:17574608; (TS26, immunohistochemistry) PMID:17574608
- Srd5a2 (steroid 5 alpha-reductase 2): (TS26, immunohistochemistry) PMID:35613877; (TS28, immunohistochemistry) PMID:35613877; 1 more

Structure: corpus cavernosum of glans penis
The corpus cavernosum of glans penis (syn: corpora cavernosa plural) (TS:25-TS:28). Erectile tissues of the glans penis, including the corpus cavernosum urethra, two corpus cavernosum glandis, male urogenital mating protuberance corpus caveronosum.
Identifier: EMAPA:29856
Parent terms: part of glans penis
